Organism: Mus musculus
Source: Mouse Genome Informatics, Mammalian Phenotype annotations of single-gene genotypes

Genes whose perturbation gives this phenotype (4):
- Abcg5 (ATP binding cassette subfamily G member 5): Abcg5<trac>/Abcg5<trac> PMID:19846887
- Samd9l (sterile alpha motif domain containing 9-like): Samd9l<tm1Homy>/Samd9l<tm1Homy> PMID:24029230; Samd9l<tm1Homy>/Samd9l<+> PMID:24029230
- Gp1ba (glycoprotein 1b, alpha polypeptide): Gp1ba<tm1Ware>/Gp1ba<tm1Ware> PMID:10706630
- Jak2 (Janus kinase 2): Jak2<tm1.1Jlvl>/Jak2<tm1.1Jlvl> PMID:20472827

Phenotype: giant platelets
presence of abnormally enlarged platelets that are as large as or larger than the red blood cells in the microscopic field; giant platelets may be seen in myeloproliferative and myelodysplastic conditions, autoimmune thrombocytopenia, in association with severe leukemoid reactions, and in rare inherited conditions such as Bernard-Soulier syndrome
Identifier: MP:0030025
Parent terms: is a increased mean platelet volume
